GO term: neurotransmitter receptor transport to postsynaptic membrane
Species: Rattus norvegicus
Database: Gene Ontology annotations
Description: The directed movement of neurotransmitter receptor to the postsynaptic membrane in transport vesicles.
Identifier: GO:0098969
Parent terms: is a receptor localization to synapse; is a neurotransmitter receptor transport to plasma membrane; is a regulation of postsynaptic membrane neurotransmitter receptor levels; is a protein localization to postsynaptic membrane; is a establishment of protein localization to postsynaptic membrane
Child terms with annotated genes: neurotransmitter receptor transport, endosome to postsynaptic membrane (11); exocytic insertion of neurotransmitter receptor to postsynaptic membrane (7)
Aspect: biological process
Evidence codes: EXP inferred from experiment; IBA biological aspect of ancestor; IDA direct assay; IEP expression pattern; IMP mutant phenotype; ISO sequence orthology

Genes annotated directly (6):
- Sacm1l (SAC1 like phosphatidylinositide phosphatase): involved in, EXP (occurs in glutamatergic synapse; occurs in hippocampal formation) PMID:23838184; IDA (occurs in glutamatergic synapse; occurs in hippocampal formation) PMID:23838184; IEP (occurs in glutamatergic synapse; occurs in hippocampal formation) PMID:23838184; IMP (occurs in glutamatergic synapse; occurs in hippocampal formation) PMID:23838184
- Mylk (myosin light chain kinase): involved in, ISO
- Clstn1 (calsyntenin 1): involved in, ISO
- Mapk10 (mitogen activated protein kinase 10): involved in, EXP (occurs in glutamatergic synapse; occurs in hippocampal formation) PMID:23838184; IDA (occurs in glutamatergic synapse; occurs in hippocampal formation) PMID:23838184; IMP (occurs in glutamatergic synapse; occurs in hippocampal formation) PMID:23838184
- Dlg3 (discs large MAGUK scaffold protein 3): involved in, IDA PMID:12738960
- Rab8a (RAB8A, member RAS oncogene family): involved in, IDA (occurs in glutamatergic synapse; occurs in hippocampal formation) PMID:15297461; IMP (occurs in glutamatergic synapse; occurs in hippocampal formation) PMID:15297461; IBA

Further genes annotated to more specific terms (16):
- Scrib (scribble planar cell polarity protein)
- Erbin (erbb2 interacting protein)
- Lrrc7 (leucine rich repeat containing 7)
- Grip1 (glutamate receptor interacting protein 1)
- Vps35 (VPS35 retromer complex component)
- Grip2 (glutamate receptor interacting protein 2)
- Vamp4 (vesicle-associated membrane protein 4)
- Snap47 (synaptosome associated protein 47)
- Stx3 (syntaxin 3)
- Rab11a (RAB11a, member RAS oncogene family)
- Nsg1 (neuronal vesicle trafficking associated 1)
- Lrrc1 (leucine rich repeat containing 1)
- Stx4 (syntaxin 4)
- Exoc4 (exocyst complex component 4)
- Vamp2 (vesicle-associated membrane protein 2)
- Snap23 (synaptosome associated protein 23)
